Organism: Homo sapiens
Source: MSigDB 2026.2.Hs, miRDB microRNA targets

Members (7):
- URM1 (ubiquitin related modifier 1)
- ERO1B (endoplasmic reticulum oxidoreductase 1 beta)
- HOXB8 (homeobox B8)
- STPG3 (sperm-tail PG-rich repeat containing 3)
- RARG (retinoic acid receptor gamma)
- RAB27A (RAB27A, member RAS oncogene family)
- PRMT2IP (PRMT2 interacting protein)

Gene list: MIR4781_5P
Genes predicted to be targets of miRBase v22 microRNA hsa-miR-4781-5p in miRDB v6.0 with MirTarget v4 prediction scores > 80 (high confidence targets).
Publication: PMID 31504780
